Organism: Homo sapiens
Source: ChEA3 tissue library, brain
Content: genes co-expressed with the factor in samples of this tissue

Co-expressed genes (300):
ZNF358, LRRC4B, ABHD8, ATN1, FKBP8, PCSK1N, BTBD2, PALM, SLC22A17, KIFC2, NPDC1, CTXN1, MAP3K10, YPEL3, NOXA1, SCAF1, TNK2, ACAP3, AGAP3, DPP7, SNRNP70, APLP1, FXYD1, ITPK1, EVI5L,
WBP2, AJM1, LMTK3, TLE5, IGSF8, MTSS2, CACNG7, RNF208, MAPK8IP1, TMEM259, TMEM59L, PPP1R12C, PRR36, USF2, TNFSF12, GAS2L1, PNPLA6, CC2D1A, MIB2, PTGDS, GDI1, NSMF, RHBDL1, BSG, SNCB,
ABTB1, PDZD4, GRINA, IRF2BP1, PIP5K1C, NLGN2, CLIP2, MAPK8IP3, MAP1LC3A, ASPNAT, GDF1, SBF1, CLIP3, KLC2, TTC9B, HID1, TBC1D17, ADGRL1, CLPTM1, ADGRB2, GRK2, RAB11B, GGT7, HIP1R, SH3GLB2,
DVL1, DGKZ, MAP1S, SHISA4, ADAP1, GIT1, CRTC1, GRIK5, PSD, MAPK3, HDAC5, BRSK1, CEND1, SNTA1, VWA5B2, BIN1, SLC25A23, CIC, MT-ND1, LENG8, MAPRE3, MGRN1, MLLT6, CPLX1, MLF2,
SUN2, SGSM2, DNAJB2, DMPK, ANAPC2, ROGDI, CARMIL2, LY6H, SEPTIN5, NAPA, PRRT1, TMEM240, BEGAIN, MGAT5B, PRRT2, CTIF, B4GAT1, SAMD14, GNAO1, ATP6V0E2, PRKAR1B, TMEM151A, PPP1R9B, RUNDC3A, LGI3,
OGFR, DUSP8, PDIA2, PLEKHM2, GPR162, NRXN2, TBC1D9B, MINK1, GSK3A, UNC5A, MT-ND4L, FBXL16, NHERF2, TESK1, SYN1, HCN2, PRRC2A, SCRT1, ITM2C, KNDC1, LGI4, PLEKHB1, PPFIA3, RGS11, ARHGDIG,
CST3, MT-ND2, STMN3, RHBDD2, PIANP, PANX2, ST6GALNAC6, TBKBP1, JPH4, MEGF8, ATP13A2, NYAP1, PITPNM1, ASPHD1, HAPLN2, CALY, CEP170B, DMTN, ADORA1, ADGRB1, PAQR6, ZER1, TUBGCP6, TSC22D4, SCNN1D,
MAST1, NDRG2, LMTK1, CASKIN1, PLPPR2, KCNJ4, CTSF, EEF1A2, RASD1, SRCIN1, SCN1B, ABCA2, RUSC2, CAMTA2, TOLLIP, JPH3, APC2, FAIM2, KCNH3, GPRC5B, TUBB4A, RBFOX3, TNS2, HRH3, NRGN,
UBALD1, INTS1, PLD3, TMEM132A, MT-ND3, RAPGEFL1, SLC6A8, SOX10, ZMIZ2, TOM1L2, PPP2R5B, RAB3A, REEP2, SREBF2, BRSK2, CABP1, RHPN1, DLG4, TNPO2, MAFK, NEURL1, NACAD, CSRP1, FBXO2, ARHGAP33,
PC, CDK18, ARFGAP1, AC255361.1, TMCC2, HDAC10, ZNF385A, TMEM94, AIFM3, PPP1R1B, NR1D1, SNPH, CADM4, PLXNB3, IQSEC3, ZNF865, INF2, SEMA6B, IZUMO4, MAZ, MT-ND5, GNG7, AP2A1, KCNAB2, ARHGEF4,
RASD2, ARHGAP23, PTPA, PLXNB1, MAPK8IP2, DTX3, MGLL, ACADVL, GIGYF1, PICK1, ZBTB47, SHISA7, IDUA, GOLGA7B, NISCH, HR, MYO15B, SIN3B, CA11, ARHGEF25, CAMK2B, ITPKB, DAB2IP, ZC3H7B, SLC9A3,
KLHDC3, SHANK1, PRKCSH, PHYHIP, NCOR2, FAM107A, ACTR1B, KCNC3, MMP17, PNCK, PACS2, VSTM2L, KAT2A, RP5-1187M17.10, B4GALNT4, NFIX, NBL1, TAOK2, PKD1, ATP6AP1, CNIH2, PHF1, WNK2, PKD1P1, CAMK2N2

Transcription factor: ZNF444 (zinc finger protein 444)
